# PD181782

Organism: Homo sapiens
Source: Probes & Drugs

Targets (4):
- CA12 (carbonic anhydrase 12): biochemical pActivity 7.95
- CA2 (carbonic anhydrase 2): biochemical pActivity 6.33
- CA9 (carbonic anhydrase 9): biochemical pActivity 6.05
- PTGS2 (prostaglandin-endoperoxide synthase 2): biochemical pActivity 5.0
